TIMM23B-AGAP6
Homo sapiens, Enrichr library lncHUB lncRNA Co-Expression

Set type: genes whose expression correlates most with the named gene across public RNA-seq samples
Resource: https://amp.pharm.mssm.edu/lnchub/

Genes (100):
- ITGA4 (integrin subunit alpha 4)
- TEC (tec protein tyrosine kinase)
- MPHOSPH9 (M-phase phosphoprotein 9)
- ZNF81 (zinc finger protein 81)
- GOLGA8O (golgin A8 family member O)
- SPN (sialophorin)
- LRRC37A (leucine rich repeat containing 37A)
- RC3H1 (ring finger and CCCH-type domains 1)
- ZNF852 (zinc finger protein 852)
- SPDYE1 (speedy/RINGO cell cycle regulator family member E1)
- ZNF207 (zinc finger protein 207)
- LINGO3 (leucine rich repeat and Ig domain containing 3)
- SMG1 (SMG1 nonsense mediated mRNA decay associated PI3K related kinase)
- TIMM23B (translocase of inner mitochondrial membrane 23 homolog B)
- EBLN2 (endogenous Bornavirus like nucleoprotein 2)
- AGO3 (argonaute RISC catalytic component 3)
- HELZ (helicase with zinc finger)
- HNRNPH1 (heterogeneous nuclear ribonucleoprotein H1)
- ZNF808 (zinc finger protein 808)
- LRRC37A2 (leucine rich repeat containing 37 member A2)
- RBM33 (RNA binding motif protein 33)
- SPDYE2B (speedy/RINGO cell cycle regulator family member E2B)
- TEX52 (testis expressed 52)
- NPIPB8 (nuclear pore complex interacting protein family member B8)
- ZNF445 (zinc finger protein 445)
- WDFY2 (WD repeat and FYVE domain containing 2)
- GOLGA8K (golgin A8 family member K)
- ADAT2 (adenosine deaminase tRNA specific 2)
- SPDYE5 (speedy/RINGO cell cycle regulator family member E5)
- ATP8B4 (ATPase phospholipid transporting 8B4 (putative))
- ARL17A (ARF like GTPase 17A)
- SON (SON DNA and RNA binding protein)
- ATG16L2 (autophagy related 16 like 2)
- MLLT10 (MLLT10 histone lysine methyltransferase DOT1L cofactor)
- ANKRD36B (ankyrin repeat domain 36B)
- DNAH1 (dynein axonemal heavy chain 1)
- SPDYE8 (speedy/RINGO cell cycle regulator family member E8)
- ZNF169 (zinc finger protein 169)
- TET2 (tet methylcytosine dioxygenase 2)
- MIS18BP1 (MIS18 binding protein 1)
- MACROH2A1 (macroH2A.1 histone)
- NKTR (natural killer cell triggering receptor)
- KMT2A (lysine methyltransferase 2A)
- ARID1B (AT-rich interaction domain 1B)
- ANKRD61 (ankyrin repeat domain 61)
- RSKR (ribosomal protein S6 kinase related)
- AGO4 (argonaute RISC component 4)
- FAM186B (family with sequence similarity 186 member B)
- RREB1 (ras responsive element binding protein 1)
- RGS18 (regulator of G protein signaling 18)
- NPIPB9 (nuclear pore complex interacting protein family member B9)
- SPDYE16 (speedy/RINGO cell cycle regulator family member E16)
- ATAD5 (ATPase family AAA domain containing 5)
- ATAD2B (ATPase family AAA domain containing 2B)
- SPDYE9 (speedy/RINGO cell cycle regulator family member E9)
- USP15 (ubiquitin specific peptidase 15)
- NPIPB6 (nuclear pore complex interacting protein family member B6)
- NFE2 (nuclear factor, erythroid 2)
- TUT4 (terminal uridylyl transferase 4)
- RBM25 (RNA binding motif protein 25)
- INO80D (INO80 complex subunit D)
- ARL17B (ARF like GTPase 17B)
- HELB (DNA helicase B)
- GAB3 (GRB2 associated binding protein 3)
- NUTM2G (NUT family member 2G)
- PHIP (PHIP subunit of CUL4-Ring ligase complex)
- KMT2D (lysine methyltransferase 2D)
- ARRDC5 (arrestin domain containing 5)
- PRP4K (pre-mRNA processing factor kinase PRP4K)
- CCDC200 (coiled-coil domain containing 200)
- OCLM
- S100Z (S100 calcium binding protein Z)
- SPDYE2 (speedy/RINGO cell cycle regulator family member E2)
- TYW5 (tRNA-yW synthesizing protein 5)
- GCNT7 (glucosaminyl (N-acetyl) transferase family member 7)
- OGT (O-linked N-acetylglucosamine (GlcNAc) transferase)
- SPDYE6 (speedy/RINGO cell cycle regulator family member E6)
- ADGRE2 (adhesion G protein-coupled receptor E2)
- TNRC6B (trinucleotide repeat containing adaptor 6B)
- POLG2 (DNA polymerase gamma 2, accessory subunit)
- GOLGA8R (golgin A8 family member R)
- ATP6V0A2 (ATPase H+ transporting V0 subunit a2)
- RGL4 (ral guanine nucleotide dissociation stimulator like 4)
- IRAK3 (interleukin 1 receptor associated kinase 3)
- TMPPE (transmembrane protein with metallophosphoesterase domain)
- GOLGA8Q (golgin A8 family member Q)
- RAB44 (RAB44, member RAS oncogene family)
- ZMYM6 (zinc finger MYM-type containing 6)
- CSF3R (colony stimulating factor 3 receptor)
- NPIPB5 (nuclear pore complex interacting protein family member B5)
- BTAF1 (B-TFIID TATA-box binding protein associated factor 1)
- KANSL1 (KAT8 regulatory NSL complex subunit 1)
- PROX2 (prospero homeobox 2)
- SPDYE21 (speedy/RINGO cell cycle regulator family member E21)
- BTBD18 (BTB domain containing 18)
- TSSK4 (testis specific serine kinase 4)
- PIKFYVE (phosphoinositide kinase, FYVE-type zinc finger containing)
- CNTRL (centriolin)
- AGAP5 (ArfGAP with GTPase domain, ankyrin repeat and PH domain 5)
- ABHD18 (abhydrolase domain containing 18)
